Gene list: monoblastic
Species: Homo sapiens
Database: Harmonizome dataset GeneRIF Biological Term Annotations
Set type: biological term
Association: gene-biological term associations from literature-supported statements describing functions of genes
Measurement: association by literature curation

Genes (10):
- NOTCH1 (notch receptor 1)
- CD44 (CD44 molecule (IN blood group))
- SPI1 (Spi-1 proto-oncogene)
- CSF2 (colony stimulating factor 2)
- EPHB2 (EPH receptor B2)
- MTOR (mechanistic target of rapamycin kinase)
- MIR424 (microRNA 424)
- MIF (macrophage migration inhibitory factor)
- NOTCH2 (notch receptor 2)
- CXCL8 (C-X-C motif chemokine ligand 8)
